Transcription factor: ZNF408 (zinc finger protein 408)
Species: Homo sapiens
Database: ChEA3 tissue library, urinary
Content: genes co-expressed with the factor in samples of this tissue

Co-expressed genes (300):
ZNF668, BAK1, RPUSD1, CHMP1A, NSUN5, HRAS, TMEM250, KCTD5, TK1, BYSL, PUF60, PPP4C, TRMT61A, PSMC3, CTU2, DDX28, NTMT1, SGTA, NOC4L, B4GALT2, NELFB, HGH1, BOP1, DAXX, SLC25A22,
TBL3, CDK5, POP7, MRGBP, NCLN, CCDC137, DDX49, ADPRS, UBL4A, ARMC6, SLC52A2, WDR46, PSMD3, TRAF2, CDC34, PES1, SSNA1, RANGAP1, METTL13, DDX39A, SAC3D1, PKMYT1, GFUS, TMEM11, EMC8,
PANX2, PPIA, RRP9, AP2S1, PAQR4, ADISSP, DDX54, IKBKG, POLD2, YKT6, DOHH, PPAN, CDCA5, AIMP2, AATF, BABAM1, MPV17L2, IFRD2, ACD, TMUB1, INTS5, DPH2, UBE2S, PREB, GPRIN1,
MRM1, TMEM198, IRAK1, EIF5A, DNTTIP1, MDH2, TOR2A, ALYREF, RAB5IF, JPT1, REXO4, PRELID1, PYCR3, RNF113A, LRRC59, STK32C, DCTPP1, RGS19, CANT1, USP5, CDK5R2, SH3GL1, MRPL38, FKBPL, GAPDH,
IMPDH1, TMEM203, EIF3B, NFKBIL1, SCAMP3, RIC8A, FARSA, DPM2, E2F1, DOLPP1, FBXW9, VARS1, POLR2E, RRS1, SLC39A3, ROM1, FBXL6, AAR2, FPGS, TALDO1, ATAD3A, MAD2L1BP, TUBG1, LMAN2, HROB,
RAB35, CD2BP2, C9orf40, DNAAF5, ZNF777, AC004967.7, ADRM1, MAP2K2, CDC37, NOC2L, PLK1, EXOSC4, PRR7, GPKOW, PYCR1, ERAL1, CCDC22, PSMB3, MRM3, KLF16, BORCS8-MEF2B, TSR3, AKT1S1, PSMD13, TACC3,
MLST8, CENPA, ENTR1, PUSL1, ARPC1A, HSPBP1, SNAPC2, MRM2, CCDC124, RUVBL2, ESPNL, MRPL12, PKM, MRPL28, WDR18, PPP1R14B, MEPCE, ALG3, GTF3C5, ASF1B, MRPS34, LSM4, APRT, TOMM34, TMEM187,
THOP1, ESS2, MCRS1, KEAP1, TEDC2, CHCHD2, SIRT6, BCL2L12, BRMS1, RP11-977G19.10, LRWD1, TFIP11, UBAC1, MRPL58, NME1, PAXX, FAM174C, BAX, LRR1, SENP3, MRPL4, SURF2, YDJC, PSMB4, URM1,
CLPP, KPTN, GMEB2, B3GAT3, TARBP2, DUSP14, CTNNBL1, CMC4, PSMC2, SNRPB, POMGNT2, KTI12, DCLRE1B, CCDC86, NR2C2AP, TBL2, ECE2, MRPL17, YIF1B, ARF5, FEN1, ZDHHC12, UFSP1, BOLA2B, TIMM22,
COMMD5, SART1, ADAT3, FNDC10, STOML2, GPATCH3, MAP6D1, BCL7B, DOK1, DOLK, SMPD4, ATP5MF-PTCD1, PSMC5, ATG9A, MPG, NSDHL, MRPL37, PSMB2, NAA10, PDRG1, ZNF581, CCND3, DDA1, MYBL2, APEX2,
CDCA4, TSEN34, CLP1, RBM42, POC1A, TUBB4B, C8orf33, NUDC, PPM1G, COLGALT1, OAZ1, TSSC4, POLRMT, FTSJ3, WDR5, YRDC, SLBP, UBE2M, UQCC4, MRPS12, NHP2, SNRNP25, HSPB1P2, TFPT, RP11-259G18.1,
PFN1, FTSJ1, MYDGF, LMNB2, MTFR2, TXN, RPL8, CDK4, RNASEH2A, SURF4, STIP1, TRIM28, B3GALT6, SAPCD2, NME2, ABCF2, KARS1, AP000350.10, PSMA5, CCDC51, TIGD3, EIF3D, SMYD5, RFC2, ABT1
